# exudative vitreoretinopathy

Organism: Homo sapiens
Source: Rat Genome Database disease ontology annotations
Evidence codes: EXP inferred from experiment; IAGP association of genotype and phenotype; ISS sequence or structural similarity

A retinal vascular disease characterized by the prevention of blood vessel formation at the edges of the retina and the hemorrhage of the blood vessels in the retina.

Genes annotated directly (6):
- ABCA4 (ATP binding cassette subfamily A member 4): EXP from CTD PMID:29207047
- CYP4V2 (cytochrome P450 family 4 subfamily V member 2): IAGP from ClinVar PMID:15042513
- KIF11 (kinesin family member 11): IAGP from ClinVar PMID:25741868
- LRP5 (LDL receptor related protein 5): EXP from CTD PMID:29207047; IAGP from ClinVar; IAGP from ClinVar PMID:11719191; 4 more
- TSPAN12 (tetraspanin 12): IAGP from ClinVar PMID:25250762; ISS from MouseDO
- ZNF408 (zinc finger protein 408): IAGP from ClinVar

Genes annotated directly: ISS from MouseDO (5):
- NDP (norrin cystine knot growth factor NDP)
- CDH5 (cadherin 5)
- CTNNB1 (catenin beta 1)
- FZD4 (frizzled class receptor 4)
- CAPSL (calcyphosine like)

Further genes annotated to more specific terms (1):
- PRSS23 (serine protease 23)

Identifier: DOID:0050535
Synonyms: familial exudative vitreoretinopathy; FEVR
Parent terms: is a retinal vascular disease; is a Hereditary Eye Diseases; is a Eye Abnormalities
Child terms with annotated genes: exudative vitreoretinopathy 7 (1); exudative vitreoretinopathy 5 (1); exudative vitreoretinopathy 6 (1); exudative vitreoretinopathy 4 (1); exudative vitreoretinopathy 1 (4); X-linked exudative vitreoretinopathy 2 (1)
